Organism: Mus musculus
Source: miEAA, GO Annotations indirect mature

microRNAs (40):
- mmu-let-7b-5p
- mmu-miR-105
- mmu-miR-124-3p
- mmu-miR-129-1-3p
- mmu-miR-129-2-3p
- mmu-miR-136-5p
- mmu-miR-149-5p
- mmu-miR-150-5p
- mmu-miR-181a-5p
- mmu-miR-1896
- mmu-miR-27a-3p
- mmu-miR-27b-3p
- mmu-miR-291a-3p
- mmu-miR-294-3p
- mmu-miR-295-3p
- mmu-miR-302a-3p
- mmu-miR-302b-3p
- mmu-miR-302d-3p
- mmu-miR-3064-5p
- mmu-miR-3085-3p
- mmu-miR-30e-5p
- mmu-miR-329-3p
- mmu-miR-34b-5p
- mmu-miR-362-3p
- mmu-miR-466d-5p
- mmu-miR-466f-3p
- mmu-miR-466i-3p
- mmu-miR-466i-5p
- mmu-miR-466k
- mmu-miR-466l-5p
- mmu-miR-466m-3p
- mmu-miR-466o-3p
- mmu-miR-5127
- mmu-miR-532-3p
- mmu-miR-672-5p
- mmu-miR-673-5p
- mmu-miR-694
- mmu-miR-743a-3p
- mmu-miR-743b-3p
- mmu-miR-872-5p

microRNA set: regulation of astrocyte differentiation (GO:0048710)
